GO term: heparan sulfate proteoglycan metabolic process
Species: Xenopus tropicalis
Database: Gene Ontology annotations
Description: The chemical reactions and pathways involving heparan sulfate proteoglycans, which consist of a core protein linked to a heparan sulfate glycosaminoglycan. The heparan sulfate chain is composed of the repeating disaccharide unit beta-(1,4)-N-acetyl-D-glucosamine-alpha-(1,4)-hexuronic acid, the former being either sulfated or deacetylated on its amino group as well as sulfated on one of its hydroxyl groups, and the latter being a mixture of sulfated and nonsulfated D-glucuronic and L-iduronic acids.
Identifier: GO:0030201
Synonyms: heparan sulfate proteoglycan metabolism; heparan sulphate proteoglycan metabolic process; heparan sulphate proteoglycan metabolism
Parent terms: is a proteoglycan metabolic process
Child terms with annotated genes: heparan sulfate proteoglycan biosynthetic process (16); heparan sulfate proteoglycan catabolic process (5)
Aspect: biological process
Evidence codes: IEA electronic annotation

Genes annotated directly (2):
- sulf2 (sulfatase 2): acts upstream of or within, IEA
- sulf1 (sulfatase 1): acts upstream of or within, IEA

Further genes annotated to more specific terms (19):
- ext1 (exostosin glycosyltransferase 1)
- ext2 (exostosin glycosyltransferase 2)
- extl3 (exostosin like glycosyltransferase 3)
- glce (glucuronic acid epimerase)
- gns (glucosamine (N-acetyl)-6-sulfatase)
- gusb (glucuronidase beta)
- hs2st1 (heparan sulfate 2-O-sulfotransferase 1)
- hs3st1 (heparan sulfate-glucosamine 3-sulfotransferase 1)
- hs3st1l (heparan sulfate-glucosamine 3-sulfotransferase 1 like)
- hs6st1 (heparan sulfate 6-O-sulfotransferase 1)
- hs6st2 (heparan sulfate 6-O-sulfotransferase 2)
- hs6st3 (heparan sulfate 6-O-sulfotransferase 3)
- ndst1 (N-deacetylase/N-sulfotransferase (heparan glucosaminyl) 1)
- ndst2 (N-deacetylase/N-sulfotransferase (heparan glucosaminyl) 2)
- ndst3 (N-deacetylase/N-sulfotransferase (heparan glucosaminyl) 3)
- ndst4 (N-deacetylase/N-sulfotransferase (heparan glucosaminyl) 4)
- sgsh (N-sulfoglucosamine sulfohydrolase)
- xylt1 (xylosyltransferase I)
- xylt2 (xylosyltransferase II)
